# congenital myasthenic syndrome 11

Organism: Drosophila melanogaster
Source: Alliance of Genome Resources disease annotations
Evidence codes: IEA electronic annotation

A congenital myasthenic syndrome characterized by autosomal recessive inheritance of low amplitude of the miniature endplate potential and current resulting from deficiency of Acetylcholine Receptor (AChR) at the endplate that has material basis in homozygous or compound heterozygous mutation in the RAPSN gene on chromosome 11p11.

Associated genes (1):
- CG1909 (uncharacterized protein): implicated via orthology, IEA based on RAPSN (Hsa), Rapsn (Mmu)

Identifier: DOID:0110675
Synonyms: CMS11; CMS1E; CMS IE; congenital myasthenic syndrome 11 associated with acetylcholine receptor deficiency; congenital myasthenic syndrome 1E; congenital myasthenic syndrome IE
Parent terms: is a autosomal recessive disease; is a congenital myasthenic syndrome; is a Congenital Myasthenic Syndrome, with Facial Dysmorphism, associated with Acetylcholine Receptor Deficiency
